ZNF285 (zinc finger protein 285)
Homo sapiens, ChEA3 tissue library, heart

Content: genes co-expressed with the factor in samples of this tissue

Co-expressed genes (300):
ZNF461 TSLIG2 ZFP1 INTS8 ZNF182 MYNN IFT74 RIT1 CEP44 ZNF45 CEP70 SLC10A7 GTF3C3 MAP4K3 METTL4 RIOK2 ZNF234 DNAJC24 NSL1 GLMN ZNF143 THUMPD2 STRN3 ZNF420 ZNF510
LRRC34 MIER1 PUS10 SNX4 GDPD1 MIOS FAM76B TRAPPC13 DCLRE1C LTN1 ZNF2 ZFP14 TRAPPC8 ALKBH8 CDC27 COPS2 ODR4 PRIMPOL USP48 ZNF223 ZNF229 NSMCE2 RABEP1 UPF2 PPWD1
ZFP82 HEATR5B SMC6 SCFD1 RSBN1 COG2 COP1 CEP290 FAM114A2 ZNF654 CNOT6 DCAF10 TCEANC HBS1L ZNF418 PPP1R21 SNAPC3 TDRD3 RSPRY1 PEX3 GDAP1 LCA5 BBS9 ZNF226 ZNF879
DHX40 CSNK1G3 EXOC2 BTBD8 ZNF233 GPRASP3 ZFAND4 KMT5B UBR1 PRPF39 IMPACT MSH3 PMS1 TTC12 ZNF250 SPICE1 CTR9 HLTF ELP3 NEMF ZBTB14 SUPT20H AKAP7 ABI1 FSAF1
SLF1 PACRGL NEMP2 U2SURP MED23 KIN CDKN2AIP RPS6KC1 ZNF846 SUCO LEMD3 MTM1 CCNE2 RBM41 ARFIP1 ENOX1 SLC4A1AP RNASEH2B AIMP1 HHAT ZNF222 UTP15 FSD1L GTPBP10 ZKSCAN5
COG6 ZFP69 ZNF354C TPP2 ZNF33B CEP43 METTL9 ZNF700 CBLL1 ZNF224 UBA3 DMC1 TRMT1L UBE2K FRRS1 DNAAF11 TXNRD3 TAF2 RLF GEMIN5 LRPPRC PIK3C3 CHM LNPK KTN1
IKZF2 AC084219.2 CSDE1 SOS1 PIGF ZNF235 PTBP2 CCDC112 LZTFL1 UBR2 HFM1 ATRX NEK11 VPS35 HCFC2 RBBP5 USP45 PLRG1 HELQ STAG1 USP16 CYP7B1 ZNF221 RAD51C SLC30A9
SCAF11 QNG1 SLC35A1 RMP64 COG3 NUBPL TUBGCP5 ZNF570 CNTRL B3GALNT2 IPO8 RBM34 USP25 CWF19L2 COX18 ZNF782 MBIP MAP7D3 RNGTT CTD-2192J16.17 ZNF568 CDKN3 SWT1 PARN BIVM-ERCC5
EEA1 NOL8 RUFY2 HDAC8 ENPP5 RALGPS2 EXTL2 NKAPD1 VPS45 ALS2 ANKRD26 NCBP1 THOC1 TUT4 MFN1 MTIF2 TRNAU1AP HACE1 CDK19 EXOC5 TFAM ARNT AGPS KCTD3 ZRANB3
POLE2 UFSP2 POLR1B RBAK DNAJC13 OXNAD1 DDHD2 ZNF18 BBS7 SKIC3 IFT54 FBXO11 RAD17 CLNS1A NUP88 ZBED11 FIP1L1 HECTD2 NT5C3A AGO4 HNRNPLL TENT2 ZNF197 PLS1 ZNF326
ZMYM6 SNIP1 EEIG2 MSL3 MLH1 SEC24B RNF111 AP3B1 ZNF135 RCBTB1 PTCD3 RBM26 UCHL5 WAC SRPK2 ZNF426 VPS36 TMEM131L CEP19 SEC23IP ATE1 DCTN4 NUDT6 STYX DOP1A
CHURC1 ZNF559 SPATA7 TBC1D31 OTUD6B PIGX ZNF12 ATF7IP ZNF501 SLC35D2 TM9SF3 TTC13 IFT88 USO1 FAM204A DNAJA2 CMTR2 TANK SIRAL1 MED17 ANGEL2 KLF12 MAGI3 TTC21B FKTN
